# combined pituitary hormone deficiency 3

Organism: Xenopus laevis
Source: Alliance of Genome Resources disease annotations
Evidence codes: IEA electronic annotation

A combined pituitary hormone deficiency that has material basis in homozygous mutation in the LHX3 gene on chromosome 9q34.

Associated genes (2):
- lhx3.L (LIM homeobox 3 L homeolog): implicated via orthology, IEA based on LHX3 (Hsa)
- lhx3.S (LIM homeobox 3 S homeolog): implicated via orthology, IEA based on LHX3 (Hsa)

Identifier: DOID:0061021
Synonyms: COMBINED PITUITARY HORMONE DEFICIENCY TYPE 3; combined pituitary hormone deficiency with rigid cervical spine; CPHD3; NON-ACQUIRED COMBINED PITUITARY HORMONE DEFICIENCY; Non-acquired combined pituitary hormone deficiency-deafness-rigid cervical spine syndrome; NON-ACQUIRED COMBINED PITUITARY HORMONE DEFICIENCY WITH SPINE ABNORMALITIES
Parent terms: is a autosomal recessive disease; is a sensorineural hearing loss; is a combined pituitary hormone deficiency
